Organism: Homo sapiens
Source: ChEA3 tissue library, prostate
Content: genes co-expressed with the factor in samples of this tissue

Co-expressed genes (300):
CFC1B, LRRC77P, TRGJP, OFD1P2Y, CBLN4, CTC-535M15.1, VN1R40P, SH2D1A, OFD1P1Y, SRSF1P1, ARSH, SYP, MIA-RAB4B, CFC1, OR5H6, SUB1P2, E2F6P2, TRGJ1, TRGJ2, RP11-539D10.2, NALF1, VN1R37P, CTD-2138O14.1, HMGN2P26, SUMO2P19,
HSFY5P, RLN2, AC026369.1, SLC17A4, SCAMP5, CDY2B, CTD-2514C3.1, CH17-140K24.5, LRTM2, FOXO4, DNAH5, LRRC31, RP11-3B7.7, TRGV9, RP11-763B22.7, VN1R107P, NAP1L4P2, NRIP3, ANKRD60, PCDHA11, DYTN, RORB, GPRC5D, UBTFL6, BLK,
TRAJ34, RAB3C, EIF1B, OR4K5, SLCO1C1, NANOGNBP2, XKRY, RP11-697N18.2, CCDC92B, CACNA1B, XKRYP7, AC015922.7, THAP2, ELOCP10, ELOCP34, NSG2, RP11-748H22.2, KRTAP5-1, RP11-19J5.1, PRY, XKR7, RP11-318G8.2, ACRBP, TMEM26, RP11-252A24.8,
BPY2, BPY2B, BPY2C, OR6J1, ADAMTS19, SPINK14, RP11-697E2.9, SOX3, RP1-261D10.1, KIF5A, USP9YP15, PCDHB10, ANP32CP, CARTPT, SOCS2P1, OR2T11, GRIA2, RP11-393I23.3, OR4P4, SERPINI1, GPR84, TRAJ10, MTCO1P45, VDAC2P4, RP4-816N1.8,
RNF11P2, ANHX, RP11-698E18.1, AC079776.6, EYA3, FTLP18, VN1R1, GNG5P3, TPSG1, CFL1P8, RP11-178D12.2, AC003958.6, RP11-793H13.12, AP000648.3, CBR4, TRAJ52, OR2W1, RPL7AP2, NIP7P2, CYCSP5, RP11-407N8.4, ATP8A2, RPS17P8, RP11-794C22.2, ARGLU1,
BIVM, OFD1P18Y, RP11-200A13.1, KDM4E, CLEC12B, LA16C-306E5.1, RP11-373D7.1, RBBP4P6, AC006366.3, AC138645.2, ABITRAMP1, RETREG1, RP11-591L14.2, RPSAP67, MTUS2, UBL5P4, TRAV8-6, RP11-368P15.2, RP11-19H6.1, RP11-273P3.1, ENPP7P5, RP11-417N10.5, CILP, RP11-475I24.7, OR4E2,
RP1-196A12.1, TUBB8P11, ZNF123P, RP11-175G14.2, RP11-203M5.6, PHYHIPL, MTND3P8, RP11-120I21.3, FAM181A, TRAV16, GYG1P2, RP3-419C19.2, RP11-266L9.6, ABCD4, IL26, GAMTP2, RP11-244B22.7, GUCY1B2, MTND5P33, PLIN1, AP000654.5, TARS2P1, NDUFB8P1, RP11-120K18.3, ELOCP35,
H1-6, RP11-820K3.4, BCAS2P1, RPL27P12, TRAV19, RP11-582E3.4, RP11-611O2.6, TUNAR, RPS27P12, AC007742.3, ELOCP26, OSTCP1, SLC4A10, RP11-1094M14.1, RPL21P136, HMGN1P24, TDRD1, SCGN, ELOCP22, CTD-2313J17.3, FABP5P13, RP11-197O8.1, MAP6, BOLA3P1, MOCS1P1,
OR11H4, AGGF1P1, OR5BJ1P, RP11-185O21.1, FAM110B, ST6GALNAC2P1, TMOD2, AC136616.3, SCML2P2, AP000647.3, RPL36AP35, OR56B3P, RP11-117N2.2, RPL7P30, ATP5PBP5, RP11-690D19.4, RP11-511B23.4, RP11-1110J8.1, RXFP2, LORICRIN, NANOGP8, LRRC74A, RP11-697E2.10, SLC9A7P1, RP11-107P7.6,
RPL39P29, PGBD4P2, CMTM5, GRM5, TRIM51FP, DEFB106A, AFMID, TEX29, MMP21, AC109638.1, DRD2, DYNLL1P5, MCRIP2P2, RP1-223D17.1, RP11-1006G14.5, PSMA3P1, DSCAML1, RP11-86K22.1, RP1-69B13.2, RP11-925D8.1, BTG1P1, POM121L13P, PTGDR, CACNA2D4, RP11-468N14.09,
TRAJ22, RP13-672B3.5, C12orf71, ZNF385B, TAS2R50, RP11-295D4.7, RP11-467D10.2, TLCD5, RP11-382N13.4, ZNF221, CTB-60E11.12, RP11-747E23.1, RP11-322A17.3, RP4-799P18.5, MMD2, RP11-349G13.3, RP11-528M18.3, RP11-74K11.1, RPS3AP42, PRB3, CLK4, RP11-242C24.3, AC006328.1, AC012005.2, AC110602.1,
POM121L8P, RNF17, VN1R65P, SYT13, HSPE1P18, MTND3P4, ZNF614, GS1-410F4.5, PDLIM1P1, DTX1, GPR149, RP5-837O21.8, RP11-500M10.1, OR8S21P, NAALAD2, TRAJ26, OR52E3P, ABC8-43014700C16.1, PGPEP1L, RP11-166B2.9, RP11-680G24.7, RP11-958N24.4, PRSS38, OR9P1P, RP11-448K10.1

Transcription factor: SOX1 (SRY-box transcription factor 1)
